Set: testicular seminoma
Species: Homo sapiens
Database: Harmonizome dataset GWASdb SNP-Phenotype Associations
Description: The presence of a seminoma, an undifferentiated germ cell tumor of the testis. (Human Phenotype Ontology, HP_0100617)
Link: http://jjwanglab.org/gwasdb/gwasdb2/gwasdb2/go_trait/HP:0100617
Set type: phenotype
Association: gene-phenotype associations by manual GWAS curation
Measurement: genetic association by data aggregation from genome-wide association and other genetic association studies

Genes (20):
KITLG, DMRT1, BAK1, CLPTM1L, ATF7IP, TERT, LINC00336, ITPR3, RFWD3, CENPE, MAD1L1, MCM3AP, PPM1E, HPGDS, UCK2, PITX1, SLC25A44, PRDM14, TEX14, LIPG
